inviable swollen spherical vegetative cell
Schizosaccharomyces pombe, PomBase single-locus phenotype annotations

A cell morphology phenotype observed in the vegetative growth phase of the life cycle in which a cell is inviable, is shaped in the form of a sphere, and has a larger volume than normal. In a swollen cell, both length and diameter may be greater than normal, although the cell is only considered elongated if the length:diameter ratio is also greater than normal.

Identifier: FYPO:0004691
Synonyms: inviable enlarged volume spherical vegetative cell; inviable swollen spherical cell during vegetative growth; inviable, increased spherical vegetative cell volume; lethal; swollen spherical vegetative cell
Parent terms: is a swollen spherical vegetative cell; is a inviable swollen spheroid vegetative cell; is a inviable spherical vegetative cell

Genes whose perturbation gives this phenotype (1):
- bgs1 (primary septum and spore wall linear 1,3-beta-glucan synthase catalytic subunit Bgs1): bgs1delta (deletion, microscopy) PMID:10545452
